Transcription factor: ZNF772 (zinc finger protein 772)
Species: Homo sapiens
Database: ChEA3 tissue library, other lower GI
Content: genes co-expressed with the factor in samples of this tissue

Co-expressed genes (300):
ZNF678, SP4, PUS7L, RP11-536C10.3, HACE1, ZNF141, ZBTB37, ZNF780A, ZNF644, ZNF451, RICTOR, TOGARAM1, PPIP5K2, ZNF484, MTAP, ZNF286A, ZNF638, RIF1, PHF20L1, ALG10B, BRWD1, PTPN4, ZNF780B, GNAI3, ZNF280D,
ZGRF1, ZNF493, ZNF736, PIAS2, ZNF235, PTBP2, VPS50, MIB1, ATF7IP, TRIM33, PRDM5, ZC3H11D, PHIP, ZBTB44, FANCM, ZNF229, ACVR2B, TAS2R31, RTTN, ZNF254, RBM12B, ZNF441, RLF, PIK3C3, ZNF148,
ZMYM2, USP37, MLH3, RO60, PCM1, ATAD2B, ZNF37A, KNTC1, SMAD5, AC073052.1, ANGEL2, ZNF594, CACNB4, UBE3A, WFDC11, RLIM, ZNF776, SENP6, RBL1, CCDC88A, ZNF519, ZNF518B, CH17-64J14.4, RC3H1, BMPR1A,
ZNF43, NUP155, ZFP30, TAS2R15P, TET1, TAS2R64P, TBL1XR1, MMS22L, ICE2, NHLRC2, MATR3, MGA, VMA21, MED13, PCNX4, DCP2, TAS2R19, PEX1, UGGT2, SMAD2, SNX13, ARID2, STXBP4, N4BP2, TPH2,
ZNF510, HTRA4, MSH6, SCAF11, LRIG2, CREB1, MAP3K1, ZIK1, OR11A1, G2E3, MKLN1, RAD51B, ZMYM4, ZZZ3, MPHOSPH9, TAF2, ZNF782, CLASP2, ZNF17, PHF3, ZNF28, NSD3, DZIP3, ZNF207, CEP85L,
ZFAND4, RP11-453N18.1, CHML, ZNF264, CASD1, TET2, PHC3, LRP6, ZNF649, SMAD4, CPSF2, ZDHHC21, AEBP2, PTAR1, AC092881.1, KANSL1L, KLHL11, PYGO1, POU2F1, CHD1, REST, UBR3, GGNBP1, GMPS, XPO4,
CAND1, ZNF292, E2F5, MRPL42, DICER1, WRN, ARHGAP28, AQR, SP3, ZNF124, LIN54, TPRXL, MON2, CCNT1, MORC3, FZD3, GEN1, CPLANE1, ARHGAP5, KLHL7, ASB4, ATF2, QTMAN, SMARCAD1, DNAJB14,
ZNF624, GPATCH2L, RP11-526A4.1, FIRRM, NEMP2, RANBP2, ATP7A, LNPEP, ZNF260, ZNF354C, DMXL1, TRIM13, ZBTB41, AC000367.1, TAS2R30, DELEC1, ZNF93, UBA6, CEP97, ZNF37BP, HECTD2, NAA25, LECT2, BRAF, CCSAP,
ZNF121, ZNF91, FER, ZNF197, ZYG11B, WAPL, RBM26, RALGAPA1, TRIP11, CLN5, SMCHD1, DDHD1, WNK3, LATS1, ARIH1, MAN1A2, ZNF587B, ZNF808, GPR137C, HLTF, NCBP1, USP33, RP11-749H20.3, KLHL15, VIRMA,
INO80D, ZNF426, TEX35, HBS1L, AP000866.1, RUFY2, RAPGEF6, LIN7C, TASOR, PIK3C2A, N4BP2L2, PGAP1, ZNF627, CEP192, ZNF420, EFCAB13, PFN1P2, CENPI, HECTD1, ZNF480, KLHL28, UNC80, ZNF84, XPO1, RNF169,
ZNF12, TRIM23, HOOK3, ZMYM1, FBXL4, PIK3CA, BRWD3, CLOCK, TECRL, NPAT, DYNC2H1, WDR36, CTDSPL2, TRPM7, ZNF107, LTN1, TAS2R14, ZNF548, GTF3C3, ATR, MALT1, SCAI, STAG2, PDS5A, ZNF708,
ZSCAN12, ZBED6, MAP4K3, HFM1, ZNF699, HCFC2, PEG3, IPO11, CPSF6, TOPBP1, WDR7, ZNF805, ACAP2, RP11-9J18.1, RP11-797J4.1, GPR180, MYO9A, DNA2, AL023806.1, ZNF571, ERCC6L2, SHPRH, ZNF737, STAG1, PTPRG
